Organism: Homo sapiens
Source: Human Phenotype Ontology gene annotations

Genes with this phenotype in their diseases (6):
- LSM7 (LSM7 homolog, U6 small nuclear RNA and mRNA degradation associated): leukodystrophy and cerebellar atrophy (OMIM:621191, 1/1)
- HIVEP2 (HIVEP zinc finger 2): intellectual developmental disorder, autosomal dominant 43 (OMIM:616977, 1/6)
- MSL2 (MSL complex subunit 2): Karayol-Borroto-Haghshenas neurodevelopmental syndrome (OMIM:620985, 1/1)
- COQ5 (coenzyme Q5, methyltransferase): coenzyme q10 deficiency, primary, 9 (OMIM:619028, 1/3)
- MARK2 (microtubule affinity regulating kinase 2): autosomal dominant intellectual developmental disorder 76 (OMIM:621285, 1/1)
- GNS (glucosamine (N-acetyl)-6-sulfatase): mucopolysaccharidosis type 3D (OMIM:252940, 1/3)

Phenotype: Age-inappropriate oppositional behavior
A pervasive and characteristic pattern of arguing, defiance, and hostility toward others, particularly authority figures, that goes beyond the occasional oppositionality seen as a normal behavior in individuals at a certain age, e.g., during child and adolescent development.
Identifier: HP:0010865
Synonyms: Developmentally inappropriate oppositional behavior; Excessive oppositional behavior
Parent terms: is a Aggressive behavior
